Gene list: X0 lethal WBPhenotype:0000065
Species: Caenorhabditis elegans
Database: WormEnrichr library Phenotypes WormBase 2018
Set type: genes associated with a phenotype

Genes (15):
C05G5.7, dpy-21, dpy-22, dpy-23, dpy-27, F59G1.10, F59G1.12, F59G1.13, F59G1.4, let-7, lin-4, set-1, set-4, sex-1, xol-1
